# GO0048793 pronephros development

Organism: Homo sapiens
Source: miEAA, miRWalk GO mature

microRNAs (5):
- hsa-miR-21-5p
- hsa-miR-423-5p
- hsa-miR-215-5p
- hsa-miR-192-5p
- hsa-miR-93-5p
